Organism: Homo sapiens
Source: Enrichr library Rare Diseases AutoRIF Gene Lists
Set type: genes associated with a disease
Resource: https://amp.pharm.mssm.edu/geneshot/

Genes (17):
APC, BECN1, DRD2, GCH1, HPD, KLF4, MYC, PRKN, SLC18A1, SLC18A2, SLC2A1, SLC2A2, SLC34A1, SLC34A2, SLC34A3, SOX2, TP53

Gene set: Segawa syndrome autosomal recessive
